Gene list: mRNA 3'-end processing
Species: Homo sapiens
Database: Harmonizome dataset Reactome Pathways 2024
Description: Any process involved in forming the mature 3' end of an mRNA molecule. (Gene Ontology, GO_0031124)
Link: https://reactome.org/PathwayBrowser/#/R-HSA-72187
Set type: pathway
Association: protein-pathway associations from curated pathways
Measurement: association by literature curation

Genes (58):
- SRSF6 (serine and arginine rich splicing factor 6)
- THOC6 (THO complex subunit 6)
- EIF4A3 (eukaryotic translation initiation factor 4A3)
- CSTF2 (cleavage stimulation factor subunit 2)
- THOC2 (THO complex subunit 2)
- U2AF2 (U2 small nuclear RNA auxiliary factor 2)
- DHX38 (DEAH-box helicase 38)
- CASC3 (CASC3 exon junction complex subunit)
- SRSF11 (serine and arginine rich splicing factor 11)
- SRSF5 (serine and arginine rich splicing factor 5)
- SLU7 (spliceosome associated SLU7)
- THOC1 (THO complex subunit 1)
- RNPS1 (RNA binding protein with serine rich domain 1)
- CSTF1 (cleavage stimulation factor subunit 1)
- U2AF1 (U2 small nuclear RNA auxiliary factor 1)
- U2AF1L4 (U2 small nuclear RNA auxiliary factor 1 like 4)
- SRSF4 (serine and arginine rich splicing factor 4)
- CLP1 (cleavage factor polyribonucleotide kinase subunit 1)
- CPSF3 (cleavage and polyadenylation specific factor 3)
- CPSF1 (cleavage and polyadenylation specific factor 1)
- CPSF2 (cleavage and polyadenylation specific factor 2)
- NCBP1 (nuclear cap binding protein subunit 1)
- MAGOHB (mago homolog B, exon junction complex subunit)
- CSTF3 (cleavage stimulation factor subunit 3)
- CDC40 (cell division cycle 40)
- DDX39A (DExD-box helicase 39A)
- SRSF3 (serine and arginine rich splicing factor 3)
- SRRM1 (serine and arginine repetitive matrix 1)
- PCF11 (PCF11 cleavage and polyadenylation factor subunit)
- POLDIP3 (DNA polymerase delta interacting protein 3)
- MAGOH (mago homolog, exon junction complex subunit)
- SRSF9 (serine and arginine rich splicing factor 9)
- UPF3B (UPF3B regulator of nonsense mediated mRNA decay)
- FYTTD1 (forty-two-three domain containing 1)
- RBM8A (RNA binding motif protein 8A)
- DDX39B (DExD-box helicase 39B)
- LUZP4 (leucine zipper protein 4)
- PABPN1 (poly(A) binding protein nuclear 1)
- CPSF6 (cleavage and polyadenylation specific factor 6)
- CPSF4 (cleavage and polyadenylation specific factor 4)
- SARNP (SAP domain containing ribonucleoprotein)
- NCBP2 (nuclear cap binding protein subunit 2)
- THOC5 (THO complex subunit 5)
- ZC3H11A (zinc finger CCCH-type containing 11A)
- ALYREF (Aly/REF export factor)
- CHTOP (chromatin target of PRMT1)
- PAPOLA (poly(A) polymerase alpha)
- THOC3 (THO complex subunit 3)
- THOC7 (THO complex subunit 7)
- WDR33 (WD repeat domain 33)
- CSTF2T (cleavage stimulation factor subunit 2 tau variant)
- SRSF7 (serine and arginine rich splicing factor 7)
- NUDT21 (nudix hydrolase 21)
- CPSF7 (cleavage and polyadenylation specific factor 7)
- SYMPK (symplekin scaffold protein)
- SRSF2 (serine and arginine rich splicing factor 2)
- FIP1L1 (factor interacting with PAPOLA and CPSF1)
- SRSF1 (serine and arginine rich splicing factor 1)
